# histone lactyltransferase (CoA-dependent) activity

Organism: Rattus norvegicus
Source: Gene Ontology annotations
Aspect: molecular function
Evidence codes: ISO sequence orthology

Catalysis of the reaction: (L-lysyl-[histone] + lactoyl-CoA = CoA + H+ + N(6)-lactoyl-L-lysyl-[histone].

Genes annotated directly (1):
- Ep300 (EP300 lysine acetyltransferase): enables, ISO

Identifier: GO:0120301
Synonyms: histone lactyltransferase (CoA dependent) activity; histone lactyltransferase activity (CoA dependent)
Parent terms: is a peptide lactyltransferase (CoA-dependent) activity; is a histone modifying activity
